Ventricular Dysfunction
Homo sapiens, Rat Genome Database disease ontology annotations

A condition in which HEART VENTRICLES exhibit impaired function.

Identifier: DOID:9007039
Synonyms: Ventricular Dysfunctions
Parent terms: is a congestive heart failure
Child terms with annotated genes: left ventricular failure (58); Ventricular Dysfunction, Right (8); Diastolic Dysfunction (4)
Evidence codes: EXP inferred from experiment; ISO sequence orthology

Genes annotated directly (9):
- ADORA1 (adenosine A1 receptor): EXP from CTD PMID:15641640
- ADORA2A (adenosine A2a receptor): EXP from CTD PMID:15641640
- ADRB1 (adrenoceptor beta 1): EXP from CTD PMID:14502278
- ALDH2 (aldehyde dehydrogenase 2 family member): EXP from CTD PMID:23500772
- DMD (dystrophin): EXP from CTD PMID:21273767
- GAA (alpha glucosidase): EXP from CTD PMID:11328962
- IGF2R (insulin like growth factor 2 receptor): EXP from CTD PMID:30450786
- POSTN (periostin): ISO PMID:15381649
- TNF (tumor necrosis factor): EXP from CTD PMID:20626112

Further genes annotated to more specific terms (65):
- FNDC5 (fibronectin type III domain containing 5)
- PLAT (plasminogen activator, tissue type)
- MIR141 (microRNA 141)
- MIR761 (microRNA 761)
- ITLN1 (intelectin 1)
- MYLK (myosin light chain kinase)
- ATP1A3 (ATPase Na+/K+ transporting subunit alpha 3)
- ATM (ATM serine/threonine kinase)
- INS-IGF2 (INS-IGF2 readthrough)
- CKM (creatine kinase, M-type)
- NNMT (nicotinamide N-methyltransferase)
- AKT1 (AKT serine/threonine kinase 1)
- CXCL1 (C-X-C motif chemokine ligand 1)
- NR3C2 (nuclear receptor subfamily 3 group C member 2)
- MIR125B2 (microRNA 125b-2)
- SLC9A3 (solute carrier family 9 member A3)
- NFE2L2 (NFE2 like bZIP transcription factor 2)
- MYH6 (myosin heavy chain 6)
- IL6 (interleukin 6)
- CST3 (cystatin C)
- CS (citrate synthase)
- AMPD1 (adenosine monophosphate deaminase 1)
- NPPB (natriuretic peptide B)
- PIK3CA (phosphatidylinositol-4,5-bisphosphate 3-kinase catalytic subunit alpha)
- TNNT2 (troponin T2, cardiac type)
- IDH2 (isocitrate dehydrogenase (NADP(+)) 2)
- SIRT6 (sirtuin 6)
- AGT (angiotensinogen)
- RYR2 (ryanodine receptor 2)
- TLR4 (toll like receptor 4)
- SIRT1 (sirtuin 1)
- LTBP2 (latent transforming growth factor beta binding protein 2)
- ADCY5 (adenylate cyclase 5)
- CAST (calpastatin)
- CSF3 (colony stimulating factor 3)
- EPHX2 (epoxide hydrolase 2)
- ATP2A2 (ATPase sarcoplasmic/endoplasmic reticulum Ca2+ transporting 2)
- TNFRSF12A (TNF receptor superfamily member 12A)
- ADRB2 (adrenoceptor beta 2)
- PPARGC1A (PPARG coactivator 1 alpha)
- FAS (Fas cell surface death receptor)
- MFF (mitochondrial fission factor)
- ACACB (acetyl-CoA carboxylase beta)
- ESRRA (estrogen related receptor alpha)
- CKB (creatine kinase B)
- PLN (phospholamban)
- VDAC1 (voltage dependent anion channel 1)
- PRKAA2 (protein kinase AMP-activated catalytic subunit alpha 2)
- RAC1 (Rac family small GTPase 1)
- CTNNB1 (catenin beta 1)
- LINC01588 (long independently transcribed non-coding RNA 1588)
- F2 (coagulation factor II, thrombin)
- NOS3 (nitric oxide synthase 3)
- APOE (apolipoprotein E)
- DKK3 (dickkopf Wnt signaling pathway inhibitor 3)
- PNPLA2 (patatin like domain 2, triacylglycerol lipase)
- SOD2 (superoxide dismutase 2)
- INS (insulin)
- PLPP3 (phospholipid phosphatase 3)
- CXCL12 (C-X-C motif chemokine ligand 12)
- CREB1 (cAMP responsive element binding protein 1)
- NDUFB5 (NADH:ubiquinone oxidoreductase subunit B5)
- DSP (desmoplakin)
- LEPR (leptin receptor)
- METTL14 (methyltransferase 14, N6-adenosine-methyltransferase non-catalytic subunit)
